Impaired ristocetin-induced platelet aggregation
Homo sapiens, Human Phenotype Ontology gene annotations

Abnormal response to ristocetin as manifested by reduced or lacking aggregation of platelets upon addition of ristocetin.

Identifier: HP:0011871
Parent terms: is a Impaired platelet aggregation; is a Abnormality of von Willebrand factor

Genes with this phenotype in their diseases (6):
- GP1BA (glycoprotein Ib platelet subunit alpha): Bernard-Soulier syndrome (OMIM:231200, 11/11); Bernard-Soulier syndrome, type A2, autosomal dominant (OMIM:153670, 3/3); Bernard-Soulier syndrome (ORPHA:274, obligate)
- GP1BB (glycoprotein Ib platelet subunit beta): Bernard-Soulier syndrome (OMIM:231200, 11/11); Bernard-Soulier syndrome (ORPHA:274, obligate)
- GP9 (glycoprotein IX platelet): Bernard-Soulier syndrome (OMIM:231200, 11/11); Bernard-Soulier syndrome (ORPHA:274, obligate)
- IKZF5 (IKAROS family zinc finger 5): thrombocytopenia 7 (OMIM:619130, 1/5)
- ITGA2B (integrin subunit alpha 2b): Glanzmann thrombasthenia (ORPHA:849, very rare)
- ITGB3 (integrin subunit beta 3): Glanzmann thrombasthenia (ORPHA:849, very rare)

Genes in whose patients this phenotype was looked for and not seen (4):
- ITGA2B : Glanzmann thrombasthenia 1 (OMIM:273800, 0/1)
- EPHB2 (EPH receptor B2): bleeding disorder, platelet-type, 22 (OMIM:618462, 0/2)
- ITGB3 : bleeding disorder, platelet-type, 24 (OMIM:619271, 0/2); Glanzmann thrombasthenia 2 (OMIM:619267, 0/40)
- GP6 (glycoprotein VI platelet): platelet-type bleeding disorder 11 (OMIM:614201, 0/1)
